2-iminobutanoate deaminase activity
Drosophila melanogaster, Gene Ontology annotations

Catalysis of the reaction: 2-iminobutanoate + H2O = 2-oxobutanoate + NH4+.

Identifier: GO:0120242
Parent terms: is a 2-iminobutanoate/2-iminopropanoate deaminase activity
Aspect: molecular function
Evidence codes: ISS sequence or structural similarity

Genes annotated directly (1):
- UK114 (UK114): enables, ISS
